Cell type: Chondrocyte, bone marrow
Species: Homo sapiens
Database: Human Reference Atlas ASCT+B tables
Located in: Bone marrow
Organ: bone marrow

Gene markers (2):
- ACAN (aggrecan)
- SOX9 (SRY-box transcription factor 9)
